regulation of ARF protein signal transduction
Danio rerio, Gene Ontology annotations

Any process that modulates the frequency, rate or extent of ARF protein signal transduction.

Identifier: GO:0032012
Parent terms: is a regulation of small GTPase mediated signal transduction
Regulates: regulates ARF protein signal transduction
Aspect: biological process
Evidence codes: IBA biological aspect of ancestor; IEA electronic annotation

Genes annotated directly (1):
- git1 (GIT ArfGAP 1): involved in, IEA; IBA

Genes annotated directly: involved in, IEA (21):
cyth3a cyth2 iqsec2a cyth1a iqsec2b psd2 iqsec3a arfgef2 cyth4a iqsec1a git2a psd3l arfgef3 cyth4b cyth1b gbf1 psda iqsec3b arfgef1 git2b iqsec1b
